Organism: Homo sapiens
Source: Harmonizome dataset GeneRIF Biological Term Annotations
Set type: biological term
Association: gene-biological term associations from literature-supported statements describing functions of genes
Measurement: association by literature curation

Genes (21):
- COL27A1 (collagen type XXVII alpha 1 chain)
- TAC1 (tachykinin precursor 1)
- COMP (cartilage oligomeric matrix protein)
- TGFB1 (transforming growth factor beta 1)
- THBS2 (thrombospondin 2)
- TLR4 (toll like receptor 4)
- GRIN1 (glutamate ionotropic receptor NMDA type subunit 1)
- TNC (tenascin C)
- PTGER4 (prostaglandin E receptor 4)
- MMP9 (matrix metallopeptidase 9)
- MMP8 (matrix metallopeptidase 8)
- MMP1 (matrix metallopeptidase 1)
- CASP8 (caspase 8)
- IL1RN (interleukin 1 receptor antagonist)
- TIMP1 (TIMP metallopeptidase inhibitor 1)
- NOS3 (nitric oxide synthase 3)
- NOS2 (nitric oxide synthase 2)
- COL5A1 (collagen type V alpha 1 chain)
- MIR608 (microRNA 608)
- MMP3 (matrix metallopeptidase 3)
- IL21 (interleukin 21)

Gene set: tendinopathy
